meningioma
Caenorhabditis elegans, Alliance of Genome Resources disease annotations

A central nervous system cancer that are manifested in the central nervous system and arise from the arachnoid cap cells of the arachnoid villi in the meninges.

Identifier: DOID:3565
Synonyms: meningiomas; meningiomatoses; meningiomatosis; meningothelial cell tumor; multiple meningioma; multiple meningiomas
Parent terms: is a central nervous system cancer; is a Nerve Tissue Neoplasms; is a Vascular Tissue Neoplasms; is a Meningeal Neoplasms
Child terms with annotated genes: familial meningioma (4)
Evidence codes: IEA electronic annotation

Associated genes (7):
- frm-1 (Moesin/ezrin/radixin homolog 1): marker via orthology, IEA based on EPB41L3 (Hsa)
- gst-10 (Glutathione S-transferase P 10;glutathione transferase): implicated via orthology, IEA based on GSTM3 (Hsa)
- mtrr-1 (Methionine synthase reductase): implicated via orthology, IEA based on MTRR (Hsa)
- nfm-1 (FERM domain-containing protein): implicated via orthology, IEA based on NF2 (Hsa)
- set-16 (PHD-type domain-containing protein): marker via orthology, IEA based on KMT2D (Hsa)
- snfc-5 (SWI/SNF Subunit INI1 DNA binding domain-containing protein): implicated via orthology, IEA based on SMARCB1 (Hsa)
- swsn-3 (HMG box domain-containing protein): implicated via orthology, IEA based on SMARCE1 (Hsa)

Further genes annotated to more specific terms (2):
- daf-18 (Phosphatidylinositol 3,4,5-trisphosphate 3-phosphatase and dual-specificity protein phosphatase daf-18)
- pvf-1 (Platelet-derived growth factor (PDGF) family profile domain-containing protein)
